Relations of Homo sapiens KCNK13 in MSigDB transcription factor motif sets, through Pathway Commons

KCNK13 has its expression controlled by MAZ; PAX4; TCF3.